Organism: Homo sapiens
Source: Gene Ontology annotations
Aspect: biological process
Evidence codes: IBA biological aspect of ancestor; IDA direct assay; IEA electronic annotation; IGI genetic interaction; IMP mutant phenotype; ISS sequence or structural similarity

Genes annotated directly (17):
- ARF4 (ARF GTPase 4): involved in, IDA PMID:19041174
- BCO2 (beta-carotene oxygenase 2): involved in, IEA; ISS PMID:21106934
- COQ7 (coenzyme Q7, hydroxylase): involved in, IMP (occurs in nucleus) PMID:25961505; IBA
- CYP1B1 (cytochrome P450 family 1 subfamily B member 1): involved in, ISS; IEA
- EIF6 (eukaryotic translation initiation factor 6): involved in, ISS; IEA
- FOXM1 (forkhead box M1): involved in, IMP PMID:19696738
- LRRK2 (leucine rich repeat kinase 2): involved in, IMP PMID:24576675
- MIR21 (microRNA 21): involved in, IDA (part of cellular response to ionizing radiation) PMID:22836756; ISS (part of cellular response to oxidative stress; occurs in fetal cardiomyocyte)
- PARL (presenilin associated rhomboid like): involved in, IMP PMID:21138942
- PDK3 (pyruvate dehydrogenase kinase 3): involved in, IMP PMID:22865452
- PID1 (phosphotyrosine interaction domain containing 1): involved in, ISS; IBA; IEA
- PINK1 (PTEN induced kinase 1): involved in, IMP PMID:21138942; IGI with BAG5 PMID:24475098
- PRKN (parkin RBR E3 ubiquitin protein ligase): involved in, IMP PMID:18541373
- RIPK1 (receptor interacting serine/threonine kinase 1): involved in, IEA
- RNF41 (ring finger protein 41): involved in, IMP PMID:18541373
- STK17A (serine/threonine kinase 17a): involved in, IMP PMID:21489989
- TNF (tumor necrosis factor): involved in, IDA (part of cellular response to ionizing radiation) PMID:22836756

Further genes annotated to more specific terms (123):
- INS (insulin)
- ITGB2 (integrin subunit beta 2)
- HP (haptoglobin)
- MIR181A2 (microRNA 181a-2)
- TRAP1 (TNF receptor associated protein 1)
- AKR1C3 (aldo-keto reductase family 1 member C3)
- MAPK14 (mitogen-activated protein kinase 14)
- NOX5 (NADPH oxidase 5)
- CCN6 (cellular communication network factor 6)
- THBS1 (thrombospondin 1)
- PRKCD (protein kinase C delta)
- ALOX5 (arachidonate 5-lipoxygenase)
- DCXR (dicarbonyl and L-xylulose reductase)
- MYCN (MYCN proto-oncogene, bHLH transcription factor)
- ADGRB1 (adhesion G protein-coupled receptor B1)
- MIR675 (microRNA 675)
- LEP (leptin)
- LCN2 (lipocalin 2)
- CD36 (CD36 molecule (CD36 blood group))
- NOXO1 (NADPH oxidase organizer 1)
- BRCA1 (BRCA1 DNA repair associated)
- AGT (angiotensinogen)
- PDGFRB (platelet derived growth factor receptor beta)
- PARK7 (Parkinsonism associated deglycase)
- APP (amyloid beta precursor protein)
- SHC1 (SHC adaptor protein 1)
- PPARA (peroxisome proliferator activated receptor alpha)
- CRYAB (crystallin alpha B)
- NDUFC2 (NADH:ubiquinone oxidoreductase subunit C2)
- SIRT3 (sirtuin 3)
- GRB2 (growth factor receptor bound protein 2)
- RAC2 (Rac family small GTPase 2)
- VDAC1 (voltage dependent anion channel 1)
- PIKFYVE (phosphoinositide kinase, FYVE-type zinc finger containing)
- ROMO1
- DHFR (dihydrofolate reductase)
- ITGAM (integrin subunit alpha M)
- ARG2 (arginase 2)
- CLEC7A (C-type lectin domain containing 7A)
- ADCY10 (adenylate cyclase 10)
- SIRT5 (sirtuin 5)
- RIPK3 (receptor interacting serine/threonine kinase 3)
- CFLAR (CASP8 and FADD like apoptosis regulator)
- PON3 (paraoxonase 3)
- ACE2 (angiotensin converting enzyme 2)
- ABCD1 (ATP binding cassette subfamily D member 1)
- RAB27A (RAB27A, member RAS oncogene family)
- DUOXA2 (dual oxidase maturation factor 2)
- DUOXA1 (dual oxidase maturation factor 1)
- F2 (coagulation factor II, thrombin)
- ATP7A (ATPase copper transporting alpha)
- FYN (FYN proto-oncogene, Src family tyrosine kinase)
- SIRT2 (sirtuin 2)
- SLC25A33 (solute carrier family 25 member 33)
- HIF1A (hypoxia inducible factor 1 subunit alpha)
- CDKN1A (cyclin dependent kinase inhibitor 1A)
- SLC18A2 (solute carrier family 18 member A2)
- SOD2 (superoxide dismutase 2)
- GADD45A (growth arrest and DNA damage inducible alpha)
- HVCN1 (hydrogen voltage gated channel 1)
- TP53 (tumor protein p53)
- RHOA (ras homolog family member A)
- CRP (C-reactive protein)
- G6PD (glucose-6-phosphate dehydrogenase)
- STAT3 (signal transducer and activator of transcription 3)
- PDGFB (platelet derived growth factor subunit B)
- PLCG2 (phospholipase C gamma 2)
- BST1 (bone marrow stromal cell antigen 1)
- GCH1 (GTP cyclohydrolase 1)
- MMP3 (matrix metallopeptidase 3)
- FBLN5 (fibulin 5)
- GRIN1 (glutamate ionotropic receptor NMDA type subunit 1)
- TGFBR2 (transforming growth factor beta receptor 2)
- AGTR1 (angiotensin II receptor type 1)
- TYROBP (transmembrane immune signaling adaptor TYROBP)
- F2RL1 (F2R like trypsin receptor 1)
- ABCD2 (ATP binding cassette subfamily D member 2)
- ATOX1 (antioxidant 1 copper chaperone)
- MPV17L (MPV17 mitochondrial inner membrane protein like)
- CD177 (CD177 molecule)
- TLR6 (toll like receptor 6)
- TLR4 (toll like receptor 4)
- MIR27B (microRNA 27b)
- RAC1 (Rac family small GTPase 1)
- MIR24-1 (microRNA 24-1)
- TGFB1 (transforming growth factor beta 1)
- ELAVL1 (ELAV like RNA binding protein 1)
- SIRPA (signal regulatory protein alpha)
- ZC3H12A (zinc finger CCCH-type containing 12A)
- SPHK2 (sphingosine kinase 2)
- PAX2 (paired box 2)
- MT3 (metallothionein 3)
- MIR590 (microRNA 590)
- PRKCE (protein kinase C epsilon)
- ZNF205 (zinc finger protein 205)
- PLIN5 (perilipin 5)
- AKR1C1 (aldo-keto reductase family 1 member C1)
- H19 (H19 imprinted maternally expressed transcript)
- GNAI2 (G protein subunit alpha i2)
- ACOD1 (aconitate decarboxylase 1)
- NOXA1 (NADPH oxidase activator 1)
- COXFA4L2 (cytochrome c oxidase hypoxia associated subunit FA4L2)
- NFE2L2 (NFE2 like bZIP transcription factor 2)
- ABCB7 (ATP binding cassette subfamily B member 7)
- UCP1 (uncoupling protein 1)
- SOD1 (superoxide dismutase 1)
- SNCA (synuclein alpha)
- MAP3K7 (mitogen-activated protein kinase kinase kinase 7)
- FAS (Fas cell surface death receptor)
- GSTP1 (glutathione S-transferase pi 1)
- CA3 (carbonic anhydrase 3)
- TFAP2A (transcription factor AP-2 alpha)
- SYK (spleen associated tyrosine kinase)
- CBR1 (carbonyl reductase 1)
- PAGE4 (PAGE family member 4)
- HDAC6 (histone deacetylase 6)
- BMP7 (bone morphogenetic protein 7)
- DHRS4 (dehydrogenase/reductase 4)
- FPR2 (formyl peptide receptor 2)
- TSPO (translocator protein)
- SLC5A3 (solute carrier family 5 member 3)
- MAPT (microtubule associated protein tau)
- CYBA (cytochrome b-245 alpha chain)

GO term: regulation of reactive oxygen species metabolic process
Any process that modulates the frequency, rate or extent of reactive oxygen species metabolic process.
Identifier: GO:2000377
Synonyms: regulation of reactive oxygen species metabolism; regulation of ROS metabolic process
Parent terms: is a regulation of metabolic process
Regulates: regulates reactive oxygen species metabolic process
Child terms with annotated genes: regulation of hydrogen peroxide metabolic process (16); regulation of superoxide metabolic process (32); regulation of reactive oxygen species biosynthetic process (50); negative regulation of reactive oxygen species metabolic process (43); positive regulation of reactive oxygen species metabolic process (69)
